CRA_9678
Homo sapiens, Probes & Drugs

Targets (4):
- F10 (coagulation factor X): biochemical pActivity 7.37
- F2 (coagulation factor II, thrombin): biochemical pActivity 6.43
- PLAU (plasminogen activator, urokinase): biochemical pActivity 7.3
- PRSS1 (serine protease 1): biochemical pActivity 6.54
